Organism: Homo sapiens
Source: DGIdb

Targets (11):
- AGTR2 (angiotensin II receptor type 2): NCI
- CXCL2 (C-X-C motif chemokine ligand 2): NCI
- EPHB1 (EPH receptor B1): NCI
- GRIA1 (glutamate ionotropic receptor AMPA type subunit 1): NCI
- GRIA3 (glutamate ionotropic receptor AMPA type subunit 3): NCI
- GRIA4 (glutamate ionotropic receptor AMPA type subunit 4): NCI
- IL11 (interleukin 11): NCI
- MAPK14 (mitogen-activated protein kinase 14): NCI
- NOP2 (NOP2 nucleolar protein): NCI
- SLC2A1 (solute carrier family 2 member 1): NCI
- TGFBR3 (transforming growth factor beta receptor 3): NCI

Compound: RECOMBINANT FIBROBLAST GROWTH FACTOR 2
